Gene set: Tick Fever
Species: Homo sapiens
Database: Harmonizome dataset DisGeNET Gene-Disease Associations
Link: https://www.disgenet.org/browser/0/1/0/C0241893
Set type: disease
Association: gene-disease associations curated from genetic association studies
Measurement: genetic association by data aggregation from genome-wide association and other genetic association studies

Genes (9):
- ACKR3 (atypical chemokine receptor 3)
- ADRA1A (adrenoceptor alpha 1A)
- ADRA2B (adrenoceptor alpha 2B)
- BRS3 (bombesin receptor subtype 3)
- CXCR6 (C-X-C motif chemokine receptor 6)
- EDNRA (endothelin receptor type A)
- GPR42 (G protein-coupled receptor 42)
- LPAR2 (lysophosphatidic acid receptor 2)
- SSTR4 (somatostatin receptor 4)
